# IgE binding (GO:0019863)

Organism: Mus musculus
Source: miEAA, GO Annotations indirect mature

microRNAs (3):
- mmu-miR-3087-3p
- mmu-miR-3470a
- mmu-miR-3967
